carbohydrate phosphorylation (GO:0046835)
Homo sapiens, miEAA, GO Annotations indirect mature

microRNAs (163):
hsa-let-7b-5p hsa-miR-106a-5p hsa-miR-106b-5p hsa-miR-10a-5p hsa-miR-10b-5p hsa-miR-1182 hsa-miR-124-3p hsa-miR-1247-3p hsa-miR-125a-5p hsa-miR-125b-5p hsa-miR-1273h-5p hsa-miR-1277-5p hsa-miR-129-5p hsa-miR-1292-3p hsa-miR-1295b-3p hsa-miR-1296-5p hsa-miR-130a-3p hsa-miR-130b-3p hsa-miR-1323 hsa-miR-143-3p hsa-miR-1468-3p hsa-miR-149-3p hsa-miR-155-5p hsa-miR-17-5p hsa-miR-181b-5p
hsa-miR-1827 hsa-miR-190a-3p hsa-miR-1910-3p hsa-miR-199a-5p hsa-miR-19a-3p hsa-miR-19b-3p hsa-miR-20a-5p hsa-miR-20b-5p hsa-miR-23b-3p hsa-miR-2467-3p hsa-miR-25-5p hsa-miR-26b-5p hsa-miR-301a-3p hsa-miR-301b-3p hsa-miR-3065-5p hsa-miR-30a-5p hsa-miR-30b-3p hsa-miR-3129-3p hsa-miR-3153 hsa-miR-3160-3p hsa-miR-3163 hsa-miR-3191-3p hsa-miR-3192-5p hsa-miR-3202 hsa-miR-329-3p
hsa-miR-335-5p hsa-miR-3529-3p hsa-miR-3612 hsa-miR-3613-3p hsa-miR-362-3p hsa-miR-3646 hsa-miR-3666 hsa-miR-3672 hsa-miR-3689a-3p hsa-miR-3689b-3p hsa-miR-3689c hsa-miR-371a-5p hsa-miR-371b-5p hsa-miR-372-5p hsa-miR-373-5p hsa-miR-375-3p hsa-miR-377-5p hsa-miR-3909 hsa-miR-3924 hsa-miR-3941 hsa-miR-409-3p hsa-miR-4257 hsa-miR-4263 hsa-miR-4264 hsa-miR-4295
hsa-miR-4302 hsa-miR-4315 hsa-miR-4423-5p hsa-miR-4487 hsa-miR-4509 hsa-miR-4524a-3p hsa-miR-4524b-3p hsa-miR-4533 hsa-miR-4537 hsa-miR-454-3p hsa-miR-455-3p hsa-miR-4668-5p hsa-miR-4728-5p hsa-miR-4744 hsa-miR-4789-3p hsa-miR-4789-5p hsa-miR-4790-5p hsa-miR-4797-3p hsa-miR-4799-5p hsa-miR-484 hsa-miR-5011-5p hsa-miR-5093 hsa-miR-5186 hsa-miR-519a-3p hsa-miR-519b-3p
hsa-miR-519c-3p hsa-miR-519d-3p hsa-miR-526b-3p hsa-miR-548ae-3p hsa-miR-548ah-3p hsa-miR-548aj-3p hsa-miR-548aj-5p hsa-miR-548am-3p hsa-miR-548aq-3p hsa-miR-548aw hsa-miR-548az-5p hsa-miR-548c-3p hsa-miR-548f-5p hsa-miR-548g-5p hsa-miR-548j-3p hsa-miR-548o-3p hsa-miR-548t-5p hsa-miR-548x-3p hsa-miR-548x-5p hsa-miR-5571-5p hsa-miR-558 hsa-miR-5580-3p hsa-miR-5582-3p hsa-miR-5583-5p hsa-miR-568
hsa-miR-576-5p hsa-miR-603 hsa-miR-606 hsa-miR-6072 hsa-miR-6079 hsa-miR-6086 hsa-miR-615-3p hsa-miR-616-5p hsa-miR-627-3p hsa-miR-6499-3p hsa-miR-650 hsa-miR-6501-5p hsa-miR-6511a-5p hsa-miR-6516-5p hsa-miR-658 hsa-miR-6733-3p hsa-miR-6733-5p hsa-miR-6739-5p hsa-miR-6758-3p hsa-miR-6779-5p hsa-miR-6780a-5p hsa-miR-6785-5p hsa-miR-6795-5p hsa-miR-6799-5p hsa-miR-6852-3p
hsa-miR-6864-3p hsa-miR-6883-5p hsa-miR-6887-5p hsa-miR-6891-3p hsa-miR-7106-5p hsa-miR-744-3p hsa-miR-8055 hsa-miR-8080 hsa-miR-8485 hsa-miR-92b-5p hsa-miR-93-5p hsa-miR-98-5p hsa-miR-99b-5p
